SLC35B3
Homo sapiens, miEAA, miRTarBase mature

microRNAs (38):
- hsa-miR-1297
- hsa-miR-130b-5p
- hsa-miR-15a-5p
- hsa-miR-16-5p
- hsa-miR-26a-5p
- hsa-miR-26b-5p
- hsa-miR-29b-2-5p
- hsa-miR-302a-5p
- hsa-miR-3121-5p
- hsa-miR-3145-5p
- hsa-miR-3908
- hsa-miR-4465
- hsa-miR-4659a-3p
- hsa-miR-4659b-3p
- hsa-miR-4753-3p
- hsa-miR-4778-3p
- hsa-miR-488-5p
- hsa-miR-498-5p
- hsa-miR-500a-5p
- hsa-miR-501-5p
- hsa-miR-508-5p
- hsa-miR-548az-5p
- hsa-miR-548n
- hsa-miR-548t-5p
- hsa-miR-550b-3p
- hsa-miR-561-3p
- hsa-miR-5697
- hsa-miR-627-3p
- hsa-miR-659-3p
- hsa-miR-6778-3p
- hsa-miR-6791-3p
- hsa-miR-6809-3p
- hsa-miR-6817-3p
- hsa-miR-6829-3p
- hsa-miR-6836-3p
- hsa-miR-6875-3p
- hsa-miR-7110-3p
- hsa-miR-9-5p
